Serine palmitoyltransferase small subunits (SPTSS)
Homo sapiens, HGNC gene groups

Serine palmitoyltransferase (SPT) catalyzes the first committed step in sphingolipid biosynthesis. The SPT complex includes small stimulatory subunits encoded by the paralogs SPTSSA and SPTSSB that are required for maximal enzyme activity and also confer distinct acyl-CoA substrate specificities. These are functionally equivalent, but not homologous, to yeast TSC3. The 2 SPTSS isoforms share a conserved hydrophobic central domain predicted to reside in the membrane, and each interacts with the large core subunits. References: PMID:19416851.

Identifier: HGNC group 3604
Parent terms: subgroup of Serine palmitoyltransferase complex subunits

Members (2):
- SPTSSB (serine palmitoyltransferase small subunit B)
- SPTSSA (serine palmitoyltransferase small subunit A)
